lethal congenital contracture syndrome 10
Rattus norvegicus, Rat Genome Database disease ontology annotations

A lethal congenital contracture syndrome characterized by fetal akinesia, multiple contractures, shortening of upper and lower limbs, and narrow chest and thorax that has material basis in homozygous mutation in the NEK9 gene on chromosome 14q24.

Identifier: DOID:0061266
Synonyms: LCCS10; NEK9-RELATED LETHAL SKELETAL DYSPLASIA
Parent terms: is a lethal congenital contracture syndrome
Evidence codes: ISO sequence orthology

Genes annotated directly (1):
- Nek9 (NIMA-related kinase 9): ISO from OMIM; ISO from ClinVar PMID:16199547
